Disease: glioma susceptibility 2
Species: Homo sapiens
Database: GenCC gene-disease validity submissions
Identifier: MONDO:0013092

Genes (1):
- PTEN (phosphatase and tensin homolog): limited (autosomal dominant, Ambry Genetics)
